SB-239272
Homo sapiens, Probes & Drugs

Targets (9):
- MAPK14 (mitogen-activated protein kinase 14): inhibitor; biochemical pActivity 7.9
- MAPK9 (mitogen-activated protein kinase 9): inhibitor; biochemical pActivity 5.95
- MAPK11 (mitogen-activated protein kinase 11): inhibitor; biochemical pActivity 7.34
- CSNK1E (casein kinase 1 epsilon): inhibitor; biochemical pActivity 6.72
- NLK (nemo like kinase): inhibitor; biochemical pActivity 5.83
- MAPKAPK2 (MAPK activated protein kinase 2): inhibitor
- PKN3 (protein kinase N3): inhibitor; biochemical pActivity 5.68
- CSNK1A1 (casein kinase 1 alpha 1): inhibitor; biochemical pActivity 5.86
- CSNK1D (casein kinase 1 delta): inhibitor; biochemical pActivity 7.05
